# intestinal atresia

Organism: Rattus norvegicus
Source: Rat Genome Database disease ontology annotations
Evidence codes: ISO sequence orthology; ISS sequence or structural similarity

Congenital obliteration of the lumen of the intestine, with the ILEUM involved in 50% of the cases and the JEJUNUM and DUODENUM following in frequency. It is the most frequent cause of INTESTINAL OBSTRUCTION in NEWBORNS. (From Stedman, 25th ed)

Genes annotated directly (4):
- Cenpf (centromere protein F): ISO from ClinVar PMID:25741868
- Fgfr2 (fibroblast growth factor receptor 2): ISS from MouseDO
- Fgf10 (fibroblast growth factor 10): ISS from MouseDO
- Iars1 (isoleucyl-tRNA synthetase 1): ISO from ClinVar PMID:25741868

Further genes annotated to more specific terms (10):
Gata6, Pi4ka, Mycn, Aldh1a2, Glyr1, Amer1, Med12, Rfx6, Kdm5c, Ttc7a

Identifier: DOID:10486
Synonyms: apple peel intestinal atresia; apple peel small bowel syndrome; Apple Peel Syndrome; Apple Peel Syndromes; Congenital Intestinal Atresia; Congenital Intestinal Atresias
Parent terms: is a intestinal disease; is a Digestive System Abnormalities
Child terms with annotated genes: duodenal atresia (8); Stromme syndrome (1); multiple intestinal atresia (1); Gastrointestinal Defects and Immunodeficiency Syndrome 2 (1); Martinez-Frias Syndrome (1); Mitchell-Riley Syndrome (1)
